Relations of Homo sapiens EDARADD in curated interaction databases, through Pathway Commons

EDARADD interacts with ATG5 (IntAct) [PMID 20562859]; CUL3 (BioGRID) [PMID 35563538]; EDAR (IntAct/BioGRID/HPRD) [PMID 11882293, 20222921]; ENO1 (IntAct) [PMID 27184079]; LINC01554 (BioGRID) [PMID 30809309]; MAP3K7 (BioGRID) [PMID 16251197]; NTAQ1 (IntAct/BioGRID) [PMID 25416956, 31515488]; RNF111 (IntAct/BioGRID) [PMID 25416956]; SDCBP (IntAct/BioGRID) [PMID 25416956]; SHPRH (IntAct/BioGRID) [PMID 25416956]; SUMO1 (IntAct/BioGRID) [PMID 25416956]; SUMO1P1 (IntAct/BioGRID) [PMID 25416956]; TAB2 (BioGRID) [PMID 16251197]; TRAF2 (IntAct/BioGRID/HPRD) [PMID 11882293, 25416956]; TRAF5 (HPRD) [PMID 11882293]; TRAF6 (IntAct/BioGRID/HPRD) [PMID 11882293, 16251197, 22924441, 25416956]; UBE2I (IntAct/BioGRID) [PMID 25416956]; UVRAG (IntAct) [PMID 20562859].